# LINC01022

Organism: Homo sapiens
Source: Enrichr library lncHUB lncRNA Co-Expression
Set type: genes whose expression correlates most with the named gene across public RNA-seq samples
Resource: https://amp.pharm.mssm.edu/lnchub/

Genes (100):
ADAD1, AGR2, ANO7, APOL5, ARFIP2, AZGP1, BCL2L10, BTD, C9orf152, CACFD1, CALR3, CANT1, CAPN9, CCDC125, CHRNA2, COQ6, CREB3L1, CREB3L4, DCXR, DOP1B, EFCAB12, ENTPD5, ERGIC1, FAAH, FAM170A,
FAM177B, FGF21, FOXA1, GALNT7, GLYCTK, GMPPB, GNMT, GOLM1, GPR88, GSTT2, GSTT2B, H2AJ, HACL1, HAL, HID1, HSD17B13, IGSF23, IL17RC, KIAA0319L, KLK3, LEPR, LRRC26, MIA3, MLPH, MNS1,
MPC2, NAAA, NANS, NECAB3, NHERF2, OR5H2, OR5H6, PAOX, PCYT2, PKLR, PLPP6, PNPLA7, PRAC2, PRAMEF10, PRAMEF11, PRAMEF15, PRAMEF17, PRAMEF25, PRAMEF27, PRAMEF33, PRAMEF4, PRAMEF5, PRAMEF6, PRAMEF9, PTPRN2,
RBP4, REEP6, RNF103, RWDD2A, SAR1B, SCP2, SEC16A, SLC22A1, SLC22A25, SLC2A10, SLC44A4, SPDEF, SRARP, SYT7, TCEA3, THRSP, TKFC, TLCD4, TMEM210, TRIM36, TRPM4, TSPAN1, YIPF1, ZNF735, ZSCAN5B
